# negative regulation of mature B cell apoptotic process

Organism: Canis lupus familiaris
Source: Gene Ontology annotations
Aspect: biological process
Evidence codes: IEA electronic annotation

Any process that stops, prevents, or reduces the frequency, rate, or extent of mature B cell apoptotic process.

Genes annotated directly (2):
- BCL10 (BCL10 immune signaling adaptor): involved in, IEA
- MIF (macrophage migration inhibitory factor): involved in, IEA

Identifier: GO:0002906
Synonyms: down regulation of mature B cell apoptosis; down-regulation of mature B cell apoptosis; downregulation of mature B cell apoptosis
Parent terms: is a negative regulation of B cell apoptotic process; is a regulation of mature B cell apoptotic process
Regulates: negatively regulates mature B cell apoptotic process
